Organism: Mus musculus
Source: TargetScan Mouse
Method: predicted from conserved seed matches in 3' UTRs; 8mer sites are usually the strongest, then 7mer-m8 and 7mer-A1

Predicted targets whose best site is 7mer-1a (15):
Kat7, Syt7, Cux1, Atxn1l, Btbd9, Stt3b, Tceanc2, Ypel2, Kdm5c, Cyp46a1, Sema3b, Grk2, Gspt1, Macir, Arhgap19

Predicted targets whose best site is 7mer-m8 (45):
- Efna5 (ephrin A5)
- Msi2 (musashi RNA-binding protein 2)
- Syncrip (synaptotagmin binding, cytoplasmic RNA interacting protein)
- Acot13 (acyl-CoA thioesterase 13)
- Brinp3 (bone morphogenetic protein/retinoic acid inducible neural specific 3)
- Hoxb8 (homeobox B8)
- Mtdh (metadherin)
- Srp19 (signal recognition particle 19)
- Cbfa2t3 (CBFA2/RUNX1 translocation partner 3)
- Igf2bp2 (insulin-like growth factor 2 mRNA binding protein 2)
- Rnf146 (ring finger protein 146)
- Sbno1 (strawberry notch 1)
- Crebrf (CREB3 regulatory factor)
- Opcml (opioid binding protein/cell adhesion molecule-like)
- Slco2b1 (solute carrier organic anion transporter family, member 2b1)
- Dnmt3a (DNA methyltransferase 3A)
- Baz2b (bromodomain adjacent to zinc finger domain, 2B)
- Tram2 (translocating chain-associating membrane protein 2)
- Man1a (mannosidase 1, alpha)
- Skil (SKI-like proto-oncogene)
- Cap1 (cyclase associated actin cytoskeleton regulatory protein 1)
- Map3k13 (mitogen-activated protein kinase kinase kinase 13)
- Isl1 (ISL1 transcription factor, LIM/homeodomain)
- Uts2 (urotensin 2)
- Fli1 (Fli1 proto-oncogene, ETS transcription factor)
- Nebl (nebulette)
- Srpx2 (sushi-repeat-containing protein, X-linked 2)
- Cbx4 (chromobox 4)
- Prrc2c (proline-rich coiled-coil 2C)
- Eif5b (eukaryotic translation initiation factor 5B)
- Ing3 (inhibitor of growth family, member 3)
- Sesn3 (sestrin 3)
- Rev3l (REV3 like, DNA directed polymerase zeta catalytic subunit)
- Pcdh19 (protocadherin 19)
- Rnf152 (ring finger protein 152)
- Il1rapl1 (interleukin 1 receptor accessory protein-like 1)
- Pex26 (peroxisomal biogenesis factor 26)
- B3galt2 (UDP-Gal:betaGlcNAc beta 1,3-galactosyltransferase, polypeptide 2)
- Asxl3 (ASXL transcriptional regulator 3)
- Prdm4 (PR domain containing 4)
- Nmnat2 (nicotinamide nucleotide adenylyltransferase 2)
- Ankfy1 (ankyrin repeat and FYVE domain containing 1)
- Zfp827 (zinc finger protein 827)
- Nrk (Nik related kinase)
- Foxp4 (forkhead box P4)

Predicted targets whose best site is 8mer (77):
Aak1, Clmn, Ctif, Galntl6, Kcnb2, Scube3, Recql, Zbtb20, Ncor1, Csnk1g3, Otud7a, Scml4, Cep350, Hand2, Hcn1, Ylpm1, Emx2, Slco3a1, Ric1, Cdo1, Scn3a, Or52n4, Elovl4, Fxr2, Nrl,
Gan, Xbp1, Nek5, Ubn2, Cyp7b1, Phip, Slc2a3, Ap3m1, Ano5, Pakap, Sav1, Tspan6, Serf2, Olfml1, Gm9979, Gpx1, Nhej1, Faxc, Gas7, Vwa5b1, Rab2b, Sorbs3, Ctsc, Nr4a3, Epdr1,
Mpp3, Katnbl1, Tmem50b, Creg2, Homer2, Dll4, Noxo1, Wnk3, Zc3h6, Tpte, Lmo4, Hvcn1, Lrrc8d, Smarcal1, Pura, Gpr171, Phactr1, Gnai1, Slc38a1, Padi1, Col6a3, Zfp354b, Rbm25, Angpt2, Cbll1,
Elf1, Slc30a7

microRNA family: miR-877-5p
